# Extraskeletal Myxoid Chondrosarcoma

Organism: Homo sapiens
Source: Harmonizome dataset DisGeNET Gene-Disease Associations
Set type: disease
Association: gene-disease associations curated from genetic association studies
Measurement: genetic association by data aggregation from genome-wide association and other genetic association studies

An extraosseous chondrosarcoma that has_material_basis_in cells derived from transformed cells that produce cartilage and is characterized by a marked abundance of extracellular mucoid (myxoid) matrix. (Human Disease Ontology, DOID_6496)

Genes (48):
- AMHR2 (anti-Mullerian hormone receptor type 2)
- ANO1 (anoctamin 1)
- BCL2 (BCL2 apoptosis regulator)
- BCL2L11 (BCL2 like 11)
- CHN1 (chimerin 1)
- CLDN6 (claudin 6)
- CREB3L2 (cAMP responsive element binding protein 3 like 2)
- CTNNB1 (catenin beta 1)
- DDIT3 (DNA damage inducible transcript 3)
- DPP4 (dipeptidyl peptidase 4)
- ESRRB (estrogen related receptor beta)
- EWSR1 (EWS RNA binding protein 1)
- FUS (FUS DNA/RNA binding protein)
- HDAC1 (histone deacetylase 1)
- HDAC7 (histone deacetylase 7)
- HRAS (HRas proto-oncogene, GTPase)
- HSPA8 (heat shock protein family A (Hsp70) member 8)
- IFNA1 (interferon alpha 1)
- IFNA13 (interferon alpha 13)
- INSM1 (INSM transcriptional repressor 1)
- KIT (KIT proto-oncogene, receptor tyrosine kinase)
- MAP2 (microtubule associated protein 2)
- MCM7 (minichromosome maintenance complex component 7)
- MYB (MYB proto-oncogene, transcription factor)
- MYBL1 (MYB proto-oncogene like 1)
- MYC (MYC proto-oncogene, bHLH transcription factor)
- NFATC2 (nuclear factor of activated T cells 2)
- NR4A3 (nuclear receptor subfamily 4 group A member 3)
- OSCP1 (organic solute carrier partner 1)
- PLAG1 (PLAG1 zinc finger)
- PLAGL1 (PLAG1 like zinc finger 1)
- PPARG (peroxisome proliferator activated receptor gamma)
- PPARGC1A (PPARG coactivator 1 alpha)
- PTEN (phosphatase and tensin homolog)
- RET (ret proto-oncogene)
- SGTA (small glutamine rich tetratricopeptide repeat co-chaperone alpha)
- SIX3 (SIX homeobox 3)
- SMARCB1 (SWI/SNF related BAF chromatin remodeling complex subunit B1)
- SOX6 (SRY-box transcription factor 6)
- SS18 (SS18 subunit of BAF chromatin remodeling complex)
- SSX2 (SSX family member 2)
- TAF15 (TATA-box binding protein associated factor 15)
- TCF12 (transcription factor 12)
- TFG (trafficking from ER to golgi regulator)
- TP53 (tumor protein p53)
- TUBB3 (tubulin beta 3 class III)
- UBE2S (ubiquitin conjugating enzyme E2 S)
- ZC3H12A (zinc finger CCCH-type containing 12A)

Link: https://www.disgenet.org/browser/0/1/0/C1275278
